Organism: Gallus gallus
Source: Gene Ontology annotations
Aspect: biological process
Evidence codes: IBA biological aspect of ancestor; IEA electronic annotation

Genes annotated directly (2):
- ABL1 (ABL proto-oncogene 1, non-receptor tyrosine kinase): involved in, IEA
- DOCK8 (dedicator of cytokinesis 8): involved in, IBA; IEA

GO term: positive regulation of establishment of T cell polarity
Any process that activates or increases the frequency, rate or extent of establishment of T cell polarity.
Identifier: GO:1903905
Synonyms: positive regulation of establishment of T lymphocyte polarity; positive regulation of establishment of T-cell polarity; positive regulation of establishment of T-lymphocyte polarity; positive regulation of T cell polarization; positive regulation of T lymphocyte polarization; positive regulation of T-cell polarization
Parent terms: is a positive regulation of T cell activation; is a regulation of establishment of T cell polarity
Regulates: positively regulates establishment of T cell polarity
